Organism: Homo sapiens
Source: MSigDB 2026.2.Hs, GO biological process

Members (9):
CD84, CCR2, CD300A, HLA-F, FCGR2B, SPI1, LGALS9, CEACAM1, NCKAP1L

Gene list: GOBP_NEGATIVE_REGULATION_OF_LEUKOCYTE_DEGRANULATION
negative regulation of leukocyte degranulation
Exact source: GO:0043301
